SF1 (Homo sapiens): relations recorded in MSigDB transcription factor motif sets

SF1 controls expression of ABAT; ABHD3; ABTB2; ACO2; ACSBG1; ACTR1A; ADAMTSL5; ADCY1; AFG3L2; AK2; ALDOA; AMPD3; AMY2A; ANKRD13A; ANKRD28; ANKRD9; APBB1; APP; ARF3; ARFGAP2; ASTN2; ATP1A4; ATP1B1; ATP5F1B; ATP5F1C.
SF1 controls expression of ATP5MC1; ATP5MC3; ATP5PF; ATP6AP2; ATP6V0C; ATP6V1B1; AUH; BCL3; BEND6; BLCAP; BRME1; BUB1B; C11orf68; C6orf47; CA2; CACNB2; CAMK2G; CASQ2; CATSPER2; CCDC92; CCNE1; CDH16; CDHR1; CDK16; CDKL5.
SF1 controls expression of CEL; CHAT; CHCHD10; CHD2; CHGA; CKB; CKMT1A; CKMT1B; CLC; CLPTM1; CLUH; CNTF; CNTLN; CNTN2; COMTD1; COX4I1; COX5B; CS; CTDSPL2; CTSD; CX3CL1; CYC1; CYP46A1; DEXI; DHRS11.
SF1 controls expression of DIPK1B; DIRAS1; DNAJA2; DNAJC11; DNER; DRAP1; EEF1A2; EFNB3; EIF3A; ELAVL3; EMC8; EPN2; EPN3; EPS8L2; ESRRA; FAM81A; FANCD2; FBH1; FBRS; FBXL19; FBXO2; FBXO21; FBXO44; FBXW4; FGF9.
SF1 controls expression of FNDC5; FSTL3; FZD9; GABARAPL1; GABPA; GABRA3; GDPD1; GIPC2; GIT2; GK; GPBP1L1; GPR52; GPR55; HAS3; HCN1; HCN4; HDAC1 [PMID 34454011]; HEXIM1; HHATL; HIGD1A; HMGB3; HNF1B; HOXC10; HOXC13; HSPA9.
SF1 controls expression of HSPBP1; HSPD1; HSPE1; HTN1; IDH3A; IMMT; INSR; IPO7; IQSEC1; ITGA3; JADE2; KANSL3; KCNC1; KCNG4; KCNK1; KCNMB2; KDM5A; KIAA0586; KIF5A; KIN; KIRREL3; KIRREL3-AS3; KLHL36; KLK15; KPNA6.
SF1 controls expression of KTN1; LAMB2; LCA5; LDB3; LINC00472; LRFN5; LUC7L3; MACROD1; MADD; MAEA; MAL; MAP1B; MAP4K2; MAPK8IP3; MASP1; MED26; MEF2C; MEF2D; MGST3; MIDEAS; MNT; MOB2; MPRIP; MRPL47; MRPL48.
SF1 controls expression of MSI2; MTCH2; MTNAP1; MTRES1; MTSS2; MTX1; MTX2; MYL3; MYOM3; NAA25; NAA40; NALF2; NAV1; NCDN; NDFIP1; NDRG2; NDUFB5; NDUFS8; NEBL; NIPSNAP2; NNAT; NPTX2; NRSN2; NRXN2; NTF3.
SF1 controls expression of NTMT1; NTNG2; NXPH3; NXPH4; NYAP1; OGDHL; OR10A5; OTUB1; PABPC4; PANK1; PCDH7; PDHX; PDIA3; PHACTR3; PHF5A; PIK3C2B; PLCB3; PLEKHA1; PNOC; POLG; POLR3D; PPM1E; PPP1R16B; PPP2R1A; PPP3CC.
SF1 controls expression of PPP4R3A; PPTC7; PRKAA2; PRPSAP1; PRRC2C; PTPN5; RAB11FIP5; RAB35; RAB3A; RANBP1; RANBP10; RAPGEF5; RASAL1; RASGRP2; RBMS1; RBMX; RCAN2; RELT; RGS4; RGS7; RHCG; RHOT1; RILP; RIN2; RIPOR1.
SF1 controls expression of RNF139; RNF19B; RNF4; RPH3A; RPRD2; RREB1; RS1; RYR3; SAFB; SCN5A; SCNN1G; SDHB; SDHD; SDK1; SEMA3F; SEMA7A; SH3GL2; SIK2; SIK3; SLC2A4; SLC30A3; SLC37A2; SLC38A3; SLC6A8; SLC9A7.
SF1 controls expression of SLITRK1; SMCO4; SMG5; SNPH; SNTG1; SOCS4; SORL1; SPAG9; SPC24; SPMIP6; SRCIN1; SRSF4; ST3GAL1; ST3GAL5; ST8SIA1; ST8SIA5; STAC2; STARD13; STARD5; STK32A; STRN; STX1B; SUCLA2; SUMO2; SYNGR1.
SF1 controls expression of TAB3; TAOK1; TAOK2; TBC1D15; TBL1XR1; TBX6; TESC; TFRC; THBS3; THRA; THRAP3; TIMM8B; TIMM9; TLCD5; TMEM161B; TMEM35A; TMEM79; TNNI1; TNRC6A; TOM1L2; TOMM40; TPPP3; TRAP1; TRMT2A; TTLL7.
SF1 controls expression of TUBB4A; UBA1; UBL3; UCHL1; UNC119; UNC5B; UQCR10; UQCRC1; USP8; VAMP2; VASP; VCF1; VCL; VDAC2; VIS1; VSNL1; WBP1L; WDFY3; WDFY3-AS2; WDR72; WWC1; WWP1; XPO6; XYLT1; YWHAH.
SF1 controls expression of YY1AP1; ZBTB43; ZCCHC14; ZDHHC21; ZDHHC7; ZNF644; ZNF664; ZNF768; ZRANB1.
SF1 has its expression controlled by AHR; E4F1; EGR1; ELF1; ETS2; ETV4; GATA4; GTF2A1; GTF2A2; GTF3A; LEF1; MAZ; NRF1; PCBP1; TFCP2; ZEB1.